GO term: nicotinic acid receptor activity
Species: Sus scrofa
Database: Gene Ontology annotations
Description: Combining with nicotinic acid to initiate a change in cell activity.
Identifier: GO:0070553
Synonyms: niacin receptor activity
Parent terms: is a G protein-coupled receptor activity
Aspect: molecular function
Evidence codes: IBA biological aspect of ancestor

Genes annotated directly (1):
- HCAR2 (hydroxycarboxylic acid receptor 2): enables, IBA
